Phenotype: Agenesis of mandibular premolar
Species: Homo sapiens
Database: Human Phenotype Ontology gene annotations
Description: Agenesis of mandibular premolar.
Identifier: HP:0011053
Synonyms: Failure of development of mandibular premolar
Parent terms: is a Agenesis of premolar

Genes with this phenotype in their diseases (13):
- PAX9 (paired box 9): Oligodontia (ORPHA:99798, occasional)
- KCTD1 (potassium channel tetramerization domain containing 1): dental radicular dysplasia (OMIM:621434, 2/9)
- SUMO1 (small ubiquitin like modifier 1): Oligodontia (ORPHA:99798, occasional)
- TGFA (transforming growth factor alpha): Oligodontia (ORPHA:99798, occasional)
- EDARADD (EDAR associated via death domain): Oligodontia (ORPHA:99798, occasional)
- IRF6 (interferon regulatory factor 6): Oligodontia (ORPHA:99798, occasional)
- GREM2 (gremlin 2, DAN family BMP antagonist): Oligodontia (ORPHA:99798, occasional)
- WNT10A (Wnt family member 10A): Oligodontia (ORPHA:99798, occasional)
- EDA (ectodysplasin A): Oligodontia (ORPHA:99798, occasional)
- FGFR1 (fibroblast growth factor receptor 1): Oligodontia (ORPHA:99798, occasional)
- MSX1 (msh homeobox 1): Oligodontia (ORPHA:99798, occasional)
- LRP6 (LDL receptor related protein 6): Oligodontia (ORPHA:99798, occasional)
- WNT10B (Wnt family member 10B): Oligodontia (ORPHA:99798, occasional)
